Organism: Homo sapiens
Source: Gene Ontology annotations
Aspect: biological process
Evidence codes: IEA electronic annotation; ISS sequence or structural similarity

Genes annotated directly (4):
- PAX8 (paired box 8): involved in, ISS; IEA
- CALB1 (calbindin 1): involved in, IEA
- UMOD (uromodulin): involved in, IEA
- PAX2 (paired box 2): involved in, ISS

Further genes annotated to more specific terms (1):
- POU3F3 (POU class 3 homeobox 3)

GO term: metanephric distal convoluted tubule development
The process whose specific outcome is the progression of the metanephric distal convoluted tubule over time, from its formation to the mature structure. The metanephric distal convoluted tubule is the first segment of the metanephric nephron lying just downstream from the loop of Henle, immediately after the macula densa. Among other functions, in humans it is responsible for the reabsorption of about 5% of filtered sodium via the thiazide-sensitive Na-Cl symporter.
Identifier: GO:0072221
Parent terms: is a distal convoluted tubule development; is a metanephric nephron tubule development; part of metanephric distal tubule development
Child terms with annotated genes: metanephric DCT cell differentiation (1)
